NAA20 (Homo sapiens): relations recorded in MSigDB transcription factor motif sets

NAA20 has its expression controlled by ELK1; HNF4A; MIF.